WRKY29 binding targets
Arabidopsis thaliana, Plant Cistrome DAP-seq (O'Malley et al. 2016)

Family: WRKY
Product: WRKY family transcription factor
GEO sample: GSM1925705
Assay: DAP-seq on native, methylated leaf genomic DNA
Peaks: 2794
Target rule: peak summit from 1,000 bp upstream to 200 bp downstream of the gene start

Genes with a peak near their start (1188):
AT5G66790, NSL1, CHX9, WRKY30, GSO1, CLT1, AT1G53635, AT4G11000, AT2G32295, PAO3, AT5G36925, AT2G46535, AT2G07180, AT5G63168, AT3G17140, AT3G01329, AT5G39581, AT1G26720, AT2G34580, PSK6, emb2746, MTHFR1, AT4G18000, SMC6A, AT4G15070,
YDA, AT1G03740, CRK34, AT1G45238, IRT1, SVL2, AT5G17262, SLY2, AT1G29290, GA2OX4, AGL28, PAKRP1, AT3G48240, ANX1, AT2G43630, AT1G66780, AT1G28980, AT5G45490, NTMC2T4, NRPB12, AT5G24240, AT1G28840, AT3G13594, LRX1, AT1G22040,
AT1G14550, TPR10, AT1G09410, GPCR, RPM1, AT2G38870, AT3G10200, PSY1, AT1G34320, AT4G33760, AT5G60570, CYP705A22, AT5G19390, AT5G39580, GAMMA-H2AX, ASL1, AT2G23200, AT2G22942, AT1G76780, AT1G26380, CRK13, SDR5, ESP, AT1G07170, AT3G06142,
AT5G49555, PROPEP2, cPT1, AT1G67920, AT1G36970, ZAR1, AT3G50860, AT4G20920, AT5G07400, AT3G15518, AT1G10745, CRK2, WAKL2, AT1G61470, RPL12-C, RLP2, AT3G48710, AT5G51400, AT1G28810, AT1G67910, WRKY29, AT2G27320, AT3G27150, AT5G44380, AT2G33910,
AT4G24231, CRK11, AT2G43620, PLL3, AT2G08986, SCL13, AT3G15357, LUH, AT1G19380, AT1G14455, RBOHA, MUM2, AT4G09130, AT1G24320, LCR29, AT1G28950, AT1G67635, AT2G33780, LCR12, AT4G38820, AT3G11825, AT1G49030, AT1G76120, ABCB17, AT3G53600,
AT1G53325, AT2G33847, AT3G01513, AT4G38550, AT3G45690, VAMP725, JAZ1, AT3G46990, TTA1, AT4G26380, AT1G13010, MVD1, AT1G10180, UGT78D2, RAP2.10, AT2G44600, AT1G26930, AT5G42440, AT3G48180, AT1G26430, TAG1, AT5G60260, UPS1, BG1, AT1G47497,
ML3, AT5G39770, AT2G17740, AT4G09420, AT5G06540, CRK26, SERK5, AT1G11925, SNL6, AT1G55460, AT5G51180, AT5G57400, FRK1, AT1G54355, AT3G46730, SNAP33, UPI, HA7, CYP71B30P, PROPEP3, CYCD2;1, HBP1, STOP1, AT4G30490, AT1G10900,
AT5G03380, MUB4, MIR166e, AT4G22850, AT5G48540, NiaP, AT2G30220, AT3G29000, LUL4, AT1G14205, UGT71C5, PR4, ZAC, AT5G52810, AT1G17010, UBP11, AT1G51805, AT2G47550, AT2G29995, AT1G23840, AT4G16162, AT3G51340, PEN3, AT5G37480, AT5G44090,
WRKY17, NIP4;2, AT5G01570, AT4G14230, DL1C, AT2G35910, AT1G22810, BIA1, AT1G45240, LYK4, AT2G41178, PBL1, ECA2, AT1G51645, AT1G13000, AT2G14878, AT1G05700, AT5G56452, AT4G27657, AT1G30757, AT5G18500, AT1G59835, AT1G76350, LECRKA4.1, AT5G02960,
AT4G39820, PLL5, AT3G19610, GAUT6, AT2G33950, AT1G52720, AT5G46950, AT3G17920, SKdZeta, RGLG2, AT1G13480, AT3G53235, AT3G59695, CPK22, LPAT4, emb1381, AT3G51360, AT2G16530, IWS1, AT2G44220, AT2G06025, AT3G10290, AT5G44375, ATECP31, HAE,
VTC5, PH1, AT1G13485, AT1G50180, AT5G51730, AT1G55365, AT1G11490, AT3G46110, AT1G28800, AT2G34930, PP2-A5, OLI2, AT1G54880, AT4G03965, AT3G50210, AT1G25390, AT5G37490, CBL6, AT1G68110, AT1G07175, AT4G09560, NPR4, AGO4, AT1G74220, AT1G64840,
MIR829, AT5G38905, AT4G38545, AT5G59170, AT1G26470, AUG1, MPK2, AT3G26950, PHT4;6, AT4G02410, AT3G58196, AT5G59410, AT1G24330, AT3G01331, FRD3, MLO12, AT4G24090, AT2G18970, AT3G12040, AT5G18210, TEJ, AT3G46850, AT1G21928, HAC4, AT2G31345,
AT2G29065, UCC2, AT3G29034, CES101, RHS19, HBP5, WOL, AT4G23470, AT1G18382, AT5G63900, AT1G28850, AT4G16400, AT3G53170, ARFA1E, ELF5A-3, AT5G48500, LSF1, AT1G65845, AT3G04721, AT5G67630, RBL6, AT1G56120, CAM8, emb1967, AT1G17860,
AT5G59990, AT4G08691, SYP111, AT2G01023, AT1G17640, AT3G22510, PDX2, PUB12, AT5G42420, AT5G42330, MYB2, AT3G01820, AT5G51380, CIPK13, AT1G35537, AT4G01740, AT3G54530, AT4G07940, AT5G18360, CSLA02, AT2G17055, AT3G42550, AT1G48200, AT1G64385, AT5G44585,
PUP7, EPF1, AT1G60380, AT1G43680, AT4G24970, AT4G09784, EDA21, AT3G28480, I-2, CCX4, PERK9, AT3G19120, AT2G39960, NPL41, AT3G44060, DABB1, emb1513, DRIP1, AT4G03460, AT1G17850, AT4G17998, AT4G24300, SCPL49, AT3G21351, AT2G04860,
ATR2, AT3G18450, ZPR1, KUP7, AT4G19460, AT2G30032, AT4G08555, AT1G31220, AT4G09770, LPA1, AT3G17410, FCLY, AT3G19660, MYB10, AT5G11250, Pol{lambda}, AT2G17760, ENODL22, MKS1, AlaAT1, AT4G25580, AT3G10415, EDA3, DIN10, AT5G22920,
AT5G40595, AT1G80450, AT4G15563, GH9B17, AT4G02250, AT1G28750, HEMA2, AT4G20100, AT5G01960, AT2G38550, CRK10, WRKY47, AT1G48330, AT3G58610, AT4G09775, ACLA-1, AT1G30700, ROPGEF4, AT3G09040, AT2G47630, AT1G13609, AT1G10050, AT2G44090, STN7, AT2G45670,
AT5G63020, AT3G59052, AT2G20835, hemb2, GRXC1, MTM2, RRS1, MYB25, PP2A-2, AT1G28250, AT1G01660, AT3G58193, AT1G61420, IDL1, AT3G54200, AT1G51890, XRCC4, AT3G33187, AT1G33610, AT1G76450, AT2G42110, AT1G77960, AT1G19210, AT1G70949, MOT1,
SUR1, AT5G65980, AT3G45420, AT2G03810, AT5G11970, ARFB1B, AT3G13500, AT5MAT, AT5G61345, AT1G30720, AT2G17723, AT4G23330, CAX4, LTP5, CNGC3, AT3G60270, AT5G51160, AT5G60530, RPS2, AT1G61460, Cand6, AT1G28990, AT1G02620, AT5G03390, CNGC17,
AT1G67930, RLP21, EDA36, BSL1, AT3G62080, AT5G03370, GOS11, AT1G07473, AT1G13550, AT1G54700, AT1G61270, ARF2, PIP5K3, AT1G33475, CBP60G, U12, AT4G19970, VPS26A, MC2, ACA1, AT1G63580, CK1, SIEL, AT4G10220, AT3G17150,
AT2G40010, AT1G71691, SRS2, AT5G54620, EMB1290, AT2G24693, ILL3, AT1G20515, CYP83B1, TSD2, AT1G12760, AT4G24310, AT5G25422, AT3G20360, ABCI12, AT3G62988, NPY5, AT3G61035, AT3G21650, OGG1, CRCK1, AT1G07200, TT2, AT5G12340, AT4G16195,
AT1G02610, AT2G32090, AT1G51370, HVA22J, CYP81D3, MEK1, AT1G11500, URE, AT5G41100, SEC14, BXL3, AT4G03443, CDC45, AT2G27660, AT2G45406, AT3G10195, AT1G68940, AT1G13310, AT1G51860, SAG20, AT5G15265, MIZ1, PUB23, emb2739, AT2G39980,
AT3G13880, CBL7, AT5G01950, AT5G18590, PDLP4, AT4G38520, AT4G12010, PANK1, AT2G33960, VSR5, AT5G02021, AT3G44700, SYP73, AT1G53120, EM1, AT2G02060, MIR399f, AT1G15540, AT3G57280, WRKY19, AT2G39530, AT3G56390, AT5G39020, AT2G20562, AT1G33880,
AT1G80520, AT3G19615, GB1, IOS1, AIR12, OVA5, AT5G45060, AT2G22230, AT1G72060, TBL30, PEPKR1, AT3G02320, HMT-1, AT4G32360, AT2G41640, GER2, RABA6b, RGXT2, FRU, AT5G40690, AT2G29790, RNR1, AT5G61560, AT2G15780, AT5G61970,
FH8, AT1G59570, AT1G28940, TAF4B, COS1, U2.2, EP3, AT4G37180, ARC3, AT5G23989, LOX3, AT1G21590, AT3G49370, MRPL11, AT5G09630, PIP5K9, APL1, BAM7, AT4G30150, AT5G07135, AT5G11325, AT5G15260, AT3G47110, AT3G46690, TBL15,
TBP1, AT4G32105, AT2G24130, AT2G43890, AT1G27020, ZIP2, HAT3, AT3G55050, AT4G19985, KT1, AT1G06135, AT5G17110, MPK17, AT1G78780, AT4G25030, SWI3C, AT3G48640, WRKY22, AT5G41170, RKP, RLP46, AT2G45850, AT1G06330, AT3G58770, AT5G49680,
AT5G22680, AT5G55980, Fh5, AT5G55560, GS2, ENP, GLIP4, AT2G39518, GLR3.3, HDG1, AT2G33890, AT4G20770, HB-7, AT5G41860, UPL7, AT5G04730, AT4G23460, AT2G38255, RHD3, WRKY8, MSRB2, AT5G38212, AT2G20110, AT1G07160, AT3G22030,
AT3G57460, CRK3, AT4G35987, AT2G30985, AT1G60420, AT4G16650, CYP78A8, CRK31, AT5G37485, AT5G66490, SOBIR1, LAG13, TTR1, AT2G43610, AT1G16225, AT4G32000, AT3G50845, IAA14, ABCB11, LCR37, AT1G19240, AT1G54450, AT1G15530, AT5G55100, AT4G01920,
AT5G64180, AT1G29670, MYB108, AT3G01830, AT3G10300, WAKL5, TI1, SGT1A, AT1G62301, AT1G48640, AT3G55410, AT1G58225, GH9B16, AT1G20640, AT5G25050, AT5G53110, AT4G22840, AT1G33840, AT3G27845, OPCL1, SDH2-3, AT5G13950, SPL1, AT5G06480, AT5G54720,
AT2G36440, AT5G06740, PSAD-2, AT5G01750, ACLA-3, SPD1, AT4G03440, NPC1, AT3G11745, ABCB12, AT1G69980, OCT6, AT1G60783, AT5G16800, AT3G59800, AT3G24610, AT2G33930, AT3G02315, AT3G29033, AT1G53625, AT4G27840, AT4G01890, CYP81D8, MYB1, ZWI,
AT1G56460, AT4G20430, SUVR1, AT5G51800, PPI2, AT4G18110, AT3G55665, AT3G19010, AT2G30650, LYM2, AT5G45000, AT2G23890, AT1G30660, GLR1.3, AT1G07476, AT2G20820, AT3G48237, AT1G51620, AT1G47370, LHT7, AT1G35340, LCR48, AT2G37820, AT1G58050, AT1G16100,
RAD51, AT3G57640, AT1G78190, AT1G31175, MLO2, AT3G04700, AT3G57960, AT1G24148, AT1G28710, AT1G76440, AGL91, RDUF1, AT1G76580, AT2G28620, AT5G54910, AT1G73740, SYTD, TCP20, RTFL11, CP1, PSD1, VSR6, AT4G14370, AT3G21620, AT1G54240,
AT5G51410, SIS, AT1G67540, AT1G06700, RIN3, TRX2, ORP3C, AT1G23510, MIR168b, SYP32, AT4G39630, AT4G01735, AT5G48605, IQD24, AT1G30755, POLA2, CYCA2;3, AT1G65690, AT1G79130, AT3G46600, LUT2, WRKY15, CKX4, AT3G04360, AT1G03370,
TAS1C, WRKY11, AT3G51940, NYE1, PHS1, AT1G51850, AT1G53330, LOL2, AT3G27610, AT3G54190, ATSAC1B, AT2G18162, AT3G58600, AT4G19220, AT4G30020, MYB4R1, AT3G44718, THO7, AGP6, AT3G13800, WRKY9, AT2G39415, PLL2, AT1G28930, CAD1,
AT5G24250, AT3G04250, CHX16, AT3G16940, AT1G67270, OFP8, AT2G41750, AT2G42060, AT4G33985, TT10, AT4G39830, AT3G61560, AT1G16670, AT2G15830, SCPL19, AT1G05140, AT5G48660, AT1G51820, AT5G51590, AT3G61800, HMGB4, AT5G24040, AT1G76600, LEA14, RGF7,
AT5G67410, ATHM2, SYP121, AT1G10040, AT3G26910, AT1G69570, AT4G11521, LOG5, AT3G59570, CYP76C7, CRK24, PHT1;9, AT1G23710, ERO2, SK 11, ATL15, AT5G44990, PROT2, ACD6, AT5G11000, AT3G22350, AT3G15534, AT4G30640, AT5G25260, AT5G57230,
AT4G23720, EIF4B1, TTL3, SAG21, AT5G53030, AT4G01960, VCL1, CYP71B7, AT2G44360, AT4G13550, AT3G45180, SOG1, HXK2, AT3G02790, AT5G41800, AT1G51920, STT3A, NIP3;1, AT4G35070, AT1G74790, CCR1, AT1G51790, MES14, AT1G52200, AT1G28790,
AT3G28450, AT1G63740, AT4G00905, AT5G33330, CYP71B2, AT5G44910, AT4G16840, PEX11A, UVR8, AT5G19230, GSA1, AT1G59910, AT1G04500, AT5G55055, AT3G09020, AMY2, FH4, NUDX25, AT2G36180, WRKY33, PER4, AT1G02360, G6PD4, AT1G74680, AT2G43590,
AT5G35526, sks8, AT1G32720, AT1G56415, AT4G34170, AT4G23090, AT1G48220, AT4G24160, AT1G72290, AT5G24610, LUL3, AT2G36690, AT5G43401, AT5G59260, AT1G61750, AT4G11940, AT3G57480, SCPL15, AT5G27238, HLECRK, CARB, AT4G09360, NAK, AT5G25440, AT4G08850,
PUB14, CHI, RPT2a, TTL4, HRS1, ATG2, AT5G13890, AT1G51823, SAUR21, ADSS, AT1G65850, EDA8, LECRKA4.3, AT1G72880, AT1G30780, PHT4;3, AT5G41660, ERO1, AT1G20310, AT2G40990, AT1G03590, AT1G74440, CRK14, AT5G40590, AT1G26420,
AT1G53660, AT3G02840, AT4G17215, AT2G40020, AT1G26690, ARF8, AT1G65481, RLP38, AT5G39090, AT1G15400, AT2G39420, AT1G27330, AT3G54520, AT5G22890, AT5G65166, AT3G27090, AT2G34315, AT3G47830, AT4G37100, AT3G57700, AT3G58720, AT2G33900, AT3G10720, CNX5, PIRL2,
AT2G40113, IRX1, WAKL6, AT5G20050, AT1G45242, AT4G16200, AT4G27640, AT5G44920, AT3G46710, AT4G40011, AT1G49032, EXPA9, AT3G51330, AT4G33620, AT4G28703, CXE13, HR4, AT5G55350, AT3G01961, AT1G10440, AT1G55690, AT4G16355, AT3G45410, bZIP2, AT1G55450,
GRP19, ATB' GAMMA, RTL1, AT5G25920, AT1G49020, AT4G26550, AT2G34330, AT1G09645, CNBT1, AT5G38900, AT5G66480, AT1G45244, AT1G15885, AT4G09690, AT5G07650, AT5G10130, RIN13, WAKL4, UBC33, AT5G25450, LYK5, AT1G58055, AT4G09780, AT5G48657, AT1G04501,
PEN2, AT5G18230, ATMND1, AT1G76070, AT1G14200, AT3G52500, AT5G58660, CCB4, SZF1, AT3G63380, AT3G19663, AT5G55131, NodGS, SUVH4, AT1G11320, AT2G43690, SULTR1;2, AT4G34150, AT1G26100, TPP, AT1G15890, AT2G40920, AT4G13330, CAD6, LCR43,
AT5G16170, BSK7, HR3, AT5G25820, NDF5, AT3G57620, TOP3A, CYP96A5, AT1G64830, UGT73B2, AT2G33940, ZAT11, AT5G36930, CYP81D7, AT3G01230, AT5G59680, ChiC, AT5G11290, VDAC3, MYB41, AT1G14450, XBAT34, THX, AT1G65483, BAP2,
AT1G29740, CERK1, AT3G63400, ABCG41, GR-RBP5, AT5G40680, AT1G65500, AT1G28740, AT5G22270, CHIA, AT4G16710, AT5G60270, AT1G70250, AT5G62420, AT4G19370, AT5G05060, AT2G39580, AT3G06750, AT5G38990, AT3G46280, AT5G32450, AT3G09050, AT5G18245, AT5G55060, AT4G34180,
AT2G01740, AT5G02970, SPI, AT2G20830, CYP71B23, AGL66, AGP11, FLS4, AT2G01560, AT2G38823, DCP5, SK41, AAC2, AT3G19630, AT3G45440, AT2G31335, CYP82C3, AT4G05018, AT1G70420, AT1G62320, AT5G55132, EXO70H2, AT2G37440, AT1G65486, AT4G22640,
AT1G35330, AT1G04420, PHT1;1, AT3G28630, AT1G29730, AT4G15053, AT2G23321, PSK1, AT1G70185, AT5G22690, SEC, AT1G48280, AT2G22880
